# pyrimidine nucleotide transmembrane transporter activity

Organism: Dictyostelium discoideum
Source: Gene Ontology annotations
Aspect: molecular function
Evidence codes: IBA biological aspect of ancestor; IEA electronic annotation; ISS sequence or structural similarity

Enables the transfer of a pyrimidine nucleotide, any compound consisting of a pyrimidine nucleoside esterified with (ortho)phosphate, from one side of a membrane to the other.

Genes annotated directly (1):
- rimA (mitochondrial substrate carrier family protein): enables, IEA; ISS; IBA

Identifier: GO:0015218
Parent terms: is a nucleotide transmembrane transporter activity
